Psme3
Mus musculus, miEAA, miRTarBase mature

microRNAs (3):
mmu-miR-3473a, mmu-miR-185-5p, mmu-miR-882
